# Bilateral pheochromocytoma and islet cell adenoma of the pancreas

Organism: Homo sapiens
Source: DisGeNET, all sources
Class: Neoplastic Process

Score below 0.1, mostly text-mined (10):
VHL, SDHB, RET, SDHD, TMEM127, CHGA, EPAS1, MAX, SDHC, VEGFA

UMLS: C2930839
